# Anterolateral visual area, layer 6b

Organism: Mus musculus (genes given as human orthologs)
Source: Harmonizome dataset Allen Brain Atlas Adult Mouse Brain Tissue Gene Expression Profiles
Set type: tissue
Association: gene-tissue associations by differential expression of gene across tissues
Measurement: gene expression by in situ hybridization

High expression (644):
SPAG6 IFITM5 RYR2 ANKLE1 CSNK1G3 ISG20L2 ASH1L TRPM6 CFAP74 SPMAP2 MPHOSPH6 HIF1AN ATP2A2 RTF2 TAOK1 MRGPRX2 GTSE1 OXCT1 PODN LRRIQ4 ZNF800 GPD2 PCDHA10 TBC1D8B KLHL20
PLAUR LPCAT3 LYAR ARL8B CRK GMPR2 LRRC56 GPR21 MICAL1 NBEA PIN1 TET3 PDAP1 INTS13 MEIOC PEX2 ZNF648 GLIS1 APBB1IP CASP7 MTRF1L EI24 THOC1 THNSL2 DUSP29
MYL6 BRD7 POLR1C WDR83 ROR1 CCDC138 MMGT1 LOC100129924 C7orf25 ROS1 RELL1 FBXO9 POLA2 FBXO48 EIF2AK3 CAMK1G LHFPL1 LLGL2 NADK2 TNPO3 NFKBIZ MCM7 CDH26 CCHCR1 TXNDC15
PTK2 CA5B DYRK2 GAL3ST1 CPE PDLIM1 GPR162 PRRT3 SCN4A ARC NUPR2 MAPK8 OVOS2P ATP1B4 EFHD2 IPMK TAF9 FERD3L LYSMD4 ERCC1 GPR143 TVP23B CDPF1 GPA33 SFTPA1
PURB SIRPA USP10 CCN1 SEPHS1 C6orf141 LACTB NDEL1 NIBAN1 SNRPN ARFGAP3 SLC30A7 CCKBR DNAJC14 VAC14 TBCE FGF9 F7 SSU72 FAM110D SLC39A1 DPY30 RPL7L1 CYB561A3 ERGIC1
BCL2L11 MIOS PAF1 POLR1H GNG12 RBCK1 RPUSD1 GMEB1 AP2S1 CLIC5 TSSK2 TLE4 CNEP1R1 ZNHIT2 UBIAD1 EIF4E MTX1 GALNT9 POLR3H KNSTRN UEVLD ZNF281 C9orf40 EXTL1 AMPH
SLC17A5 DSN1 GOSR1 NSMCE4A SPC24 RTP4 CD8A NRAS GPM6A L3MBTL3 THY1 SLC39A11 BOLL BBLN IL2RA RNF130 HRAS DYNLL1 GPAM KLHDC3 FEZF2 STXBP5 ACSS3 SEMA3E MYO9B
ENDOV ARFIP1 USP46 GMPPB OSBPL10 VIPR1 OLA1 POLI BNIP1 AMBRA1 MMADHC ZC3H12B C1RL INSIG2 OAZ3 TRPC4AP SORCS1 TAF11 PSMC3 PIBF1 SIGLEC10 TCEAL5 MAP7D1 ZNF667 PRKAA2
MSTN TBC1D19 ALOX12B NEURL1B SGTB ARHGAP1 RNF103 LOC101928220 UQCRC2 MYL1 STK38 SYNJ1 PHF14 HABP4 TMPRSS11E PIP5K1C IRX6 RAB3D IGFBP4 DTX4 SLC1A1 CYB5A POU5F1 FNDC11 ZAR1
PCDHA5 EIF2B2 SLC71A1 OPN4 MED10 FARP1 TEFM GRIP2 GRAMD1B ZC3H14 NMT1 HSD17B4 SUN1 CREB3L4 ORC6 MYL4 MIXL1 ADGRF2P WASHC3 SNX30 PTRH2 APH1A ACTR1B WDR45B WARS2
GXYLT2 ARK2C ATRIP F2RL1 CEP55 TPM3 H2AZ2 EPB41L1 PIK3R5 KHDRBS3 BZW1 DNASE2B NFYB MRPL50 MDFIC PKM NUDT14 STARD3 PAFAH1B1 FHIP1B MTA1 TMEM220 CAP1 ZDHHC2 DNAH14
YIPF3 ODAD3 TNNT3 FDXR ESRP1 DLGAP4 TCTN3 BBIP1 IGSF21 COL5A1 LRWD1 BIRC2 IL17RA GPR161 ARFGAP2 HERC2 BCL11A PABPN1L SLC9A2 LIMCH1 HEBP2 NPTX1 THBS4 SUGCT LDAF1
THAP11 LCN12 OR6F1 CD7 DDX19A CCDC28A B3GALT2 SNX5 NUCKS1 PRPF39 AKIRIN1 CDYL FOXN2 LYRM1 TMEM179B JMJD4 NCKAP1 DCTN2 ATG13 FEM1A RAD18 XTBD1 DAPK3 AQP2 SLC30A4
ZDHHC9 RAP1GDS1 GRINA RAB26 NDFIP2 ETV5 HIP1 TANC2 CACNB1 KRT80 GTPBP1 OCRL DCLK1 FCHO2 TLR1 RAB8B RAB1A DDX54 ILF2 SH3GL3 TIMM17B NUDCD3 AFG3L2 RUNX2 C8orf34
ATG16L1 PTK7 LACC1 MTDH ZNF593 ASPSCR1 SIRT7 ARL11 SPHK2 EPS15 SFMBT1 RIPOR1 EED MIMS2 NSL1 ADAM10 SLC9A4 PHYHIPL BRAF GSX2 CLEC4F NAA20 DKK3 XKR7 COX20
EPHB6 LMBRD2 OR10S1 TAS2R4 SMIM24 CAV2 GADD45B NEIL3 SLC35F1 NDUFS4 BPIFB3 GPR61 ZNF282 OTX1 SNX12 LMO4 TBC1D24 CDK19 TIMM21 STIM1 CRACR2A NCALD SH3GL2 POLR1D RALGAPA1
ZNF652 CYB5R4 SYNJ2 FERRY3 PPP1R10 MAN2A1 ETFA MAEL HS3ST2 TRAPPC6B KSR1 TMEM132A SLCO1B3 ARHGEF18 BMAL2 AKT3 ABHD14B TMEM121B ING5 UBE2Q1 GARNL3 MED14 TERB1 TP53INP2 TRIM40
LSM11 RPL22 CPOX DAB2IP SFRP4 UBTD1 ELL2 TM9SF3 TSPAN7 ZDHHC7 DCAF12 FBRSL1 EPN2 SLC25A44 ZNF236 CRLF1 SLC35F3 RAI1 HSH2D RBM22 ASAP1 ROCK2 UNCX TECRL MYBPH
CCK CNNM4 BLOC1S1 QTMAN CAMKK2 UCHL5 FBXW5 TIMM8B SLC10A7 PTEN SSX2IP ADNP2 RNFT2 CREB3 ECD PIH1D1 GRM3 CYP2C8 GPR55 LRRC8B VTI1B ZNF169 POLR2J CABLES1 TMEM38A
ZKSCAN8 GARRE1 USP1 CAP2 CKB UBXN2B CENPE STRC SUSD3 ABCA8 PDE1A IER5 CPS1 JAML ADCK1 TTC9B SDHC AWAT2 PROZ CACTIN ZFAND4 MYO1F C12orf57 GPC2 EGR1
STOM SLC41A2 SKAP2 KCNK2 LIMA1 HHIPL2 RGS12 PRC1 HMGCR FBXL16 MCUR1 UHRF2 MDM4 FANCG LPIN3 GPKOW JCAD MRPS33 GPI IL12B PCK2 DDX25 EPB42 SSTR4 ZNF280B
KRT24 IQGAP2 SDK2 SLC75A1 CCDC9 ARHGAP25 SAFB PHTF2 RTN4RL2 NR4A3 TDP1 CDKL5 SBDS BNIP3 PTPN6 SPINK8 MAP3K5 ANKZF1 TMEM88 ASRGL1 POC1A ZCCHC3 FNDC3A GRPR HOXB3
TAF5L RPRM NSG2 TRIB1 PHF21B ATAD1 MAST3 STIM2 EGR2 TMEM178A PYCR2 SEPTIN9 BFAR TMUB2 PEMT PDCD10 LYSET KCNH7 GSPT1 TNFRSF10A GNB4 ZP1 PHF10 TWF2 SATB2
CHRD PPP1R15B NOTUM FOXD2 ZBTB33 VPS8 CCNA1 YRDC LPAR4 ATP6V0D1 KCNMB4 SLC4A11 TBC1D20 SELENOK KIFAP3 CDK5R2 DNAJC28 B3GNT3 TBL1XR1 ENTREP2 CSTF2T NR3C1 TSSK3 CTRB2 ARL16
BBS7 TFDP2 DENND4A GPR20 NDST1 ALDH3A2 CRYGS SAMD4B GAPDHS TBR1 TMEM167B SMYD5 STEEP1 NTM PADI6 SCN11A MYOG OFD1 UGT2B7 BRK1 PRRC1 CHODL CNOT7 MYH11 TET1
RCHY1 ZNF790 PPP4R3B TFPI2 TLCD3A CTSG PES1 GTF3C4 PTCD3 THPO KIF1C SPPL3 TNFRSF25 MTMR1 STK10 PTX3 HECW2 VMA22 INTS7

Low expression (727):
POLE3, LCA5L, CYP2C9, LRAT, PDGFRL, TCL1A, SLC35E1, ADORA2A, PLA2G4A, SSC4D, IL17RC, RIT2, CLDN12, AHCY, MBD4, KRTDAP, RASIP1, RELB, NAA30, AP2A1, FBXO36, RBM47, EVA1A, APOBEC3B, NANOS3,
MSS51, TYW5, CETN1, TAS1R3, RAB3IL1, ISLR, HLX, FAM221A, CFD, HES3, PP2D1, ZNF560, BRIX1, CDH3, MAPK6, TJP3, TMEM253, TRIM31, PARP12, GPX2, NT5DC2, CMA1, OR52J3, ALDH1A2, CDK5R1,
SLC1A7, CHD7, SPP1, SLAMF7, ELOVL3, REPS1, SLC22A13, RAD51AP1, MEGF11, CRYBA2, MAVS, OR10Q1, ERAS, IMPG2, ITIH5, SLC7A6, TEX35, PRRX2, SLC12A8, WDR86, DERL3, NAT1, SMTN, HOOK3, CD247,
FABP12, CEP63, SLC30A10, MACROD1, STRA13, PLP2, SCARF2, C5orf46, S1PR2, SMU1, PALB2, TRIM47, CACNA1C, MGP, OR3A3, ZIC5, EFEMP1, REC8, TSPO, TRIM68, PTTG1IP, EXOC3L2, GJB5, KDF1, PPARGC1A,
CMTM8, SHROOM1, AXL, STC1, SYCP2, THEM5, CKAP2L, C6orf118, TTF2, NFATC1, H1-8, LYZ, TSSK1B, C1GALT1, LAMP2, RFX3, PLD2, KIAA0040, ZNF182, ANO1, GABRG1, MOB3B, FBXO28, AKNA, SLC34A1,
ART4, MIA2, SIT1, FRRS1, NDRG2, UTS2B, SDCBP2, TMEM185B, AQP7, RTL8C, TLN1, RAB3GAP2, CAPN9, SLC26A6, EPYC, SAMHD1, STYXL1, FBXW10, RNASE12, ASPN, GOLPH3L, SYAP1, GP1BA, MACROD2, LONP2,
MTM1, TMPRSS11A, ZFX, ABCA12, KCNH8, GRK2, SHROOM4, GNG7, TCF7L1, C16orf54, NXNL2, KCNQ1, ZNF687, FKBP9, AURKB, CCDC47, ZNF276, ITIH3, FUT7, FAM20C, BEST1, CMPK2, TRIM9, CELA1, EXOSC3,
SOD3, NPHP3, HAS1, MPEG1, MZT2A, PPP4C, MUM1, RTL3, RNF213, LINGO4, TAF15, RIMOC1, DPP6, MYOC, ESCO2, ERICH1, TRIP4, CFAP161, EVI2B, SRPRB, ENOX2, IFRD2, SEPHS2, UBR4, TMEM35A,
TMEM234, ALS2CL, ADH7, KCNH2, SLC35F2, TMEM218, ZFAND2A, ILF3, TLE5, DDX17, CACUL1, CASQ2, TSR2, PDGFRB, FBLN1, DGKA, KLHDC8B, BAIAP2L1, IDUA, CP, TAFAZZIN, PAPPA, RTTN, IL36B, ISYNA1,
TNIP3, AAMP, WDR38, FXYD4, SCN10A, MYL12B, RNF216, NAA80, TNS2, BBS2, SH2B2, FZD1, PLEKHN1, NUP93, GCNT3, PKNOX1, VGLL1, RAB13, CRLF2, FAM89B, DECR1, DNAJC11, TRNT1, OXLD1, EPCIP,
KCNE4, CTSS, RBAK, TAP1, ELMO1, PPP2R5B, ZNF775, FAM163A, PCGF5, RHEBL1, RAD9A, PRND, ANKRD23, SLC9A8, TM9SF4, CD74, FLT1, RHOC, NPFFR2, TKT, BAMBI, SFTPC, EYA2, EBF3, SLC26A5,
MRPS11, COL4A5, HGH1, IL1R1, LDLRAD3, PPY, FFAR4, BRF2, INHBC, PDCD2L, TGFBR2, CRISPLD2, TMPRSS5, HERC6, BLTP2, ATP2B3, CPED1, NFAT5, C4orf36, ADHFE1, HIGD1A, SEC24C, HBP1, GJA5, CMKLR2,
PLXNB2, CHAD, HAAO, BBC3, SLC23A3, OR10V1, ANO2, TOR1B, HDC, SLC25A32, GLRA1, HDAC11, ETNPPL, OR1L8, ZCWPW1, ETFBKMT, ISL2, TCF19, RASSF8, ITGB3BP, SMPX, UBLCP1, EMC8, SPAST, MAPK3,
LRP2BP, MRPL4, DSE, SURF4, CAPN5, LRRC20, SERPING1, SFR1, C2, KRT31, LRIG1, DYRK1A, MOSMO, ATP1A4, PSMG2, CREB3L1, ALDH1L1, SERPINF1, SCRN2, AHCYL2, DPPA4, DNAAF2, NT5C3A, CYP51A1, MARCHF10,
TNRC6A, KLK10, CCNB2, CPSF1, ZC3H11D, OR4N5, KRCC1, TSN, ZNF778, CCL24, TXNRD2, H2BC4, TIFAB, PWP1, SMC1B, NEURL3, GUCY2F, WDFY1, BRS3, CSNK2A1, RPS26, NFE2, PEBP4, CACNA2D3, CDCA5,
FEZ1, NFE2L2, TAS2R60, PPM1J, ANKRD22, UBE2V1, TBC1D23, KMT2B, LRRN2, CDHR2, RRAD, PPP4R1, MYD88, ACER3, ESS2, BMPR1B, WBP1, MORN2, PTGDR2, TRIM26, SPATA20, EFEMP2, ACY3, TMCO1, MPST,
TBC1D9B, CYP2S1, DAPL1, CBX5, IGFBP2, H1-6, SERPINH1, MIMS1, CSNK1G2, DNAAF9, ARMH4, GZMK, CD14, COL13A1, MARK4, STAB1, AUH, LOC728392, PREP, LRBA, SLC16A4, MRC1, ADAM28, CHPT1, ANKDD1B,
SRP72, KRT36, NDST2, PPL, SCARB1, CRAMP1, SNAPC4, L3MBTL4, BPIFA1, SHC1, CCNDBP1, SERP1, PDIK1L, LRRC10B, EBP, ZNG1A, DET1, IQCF1, PPP2R1A, GARS1, STIP1, ATP1A2, BARD1, KNDC1, BMP6,
MMP9, GTPBP10, FAM217B, IFIT1B, ARHGAP21, GJA1, ZFHX3, ANO6, RIPOR3, DHCR7, ROPN1L, EIF5, KIAA1328, FAM184A, BCL2L1, LSM3, GALNT12, CAPRIN2, SPINT2, TM7SF2, LTBR, SYPL2, TAFA5, MAPKAPK5, CENPI,
PPHLN1, HOXB13, FAM50A, SLC15A3, CFH, SIX6, CACNG4, SYTL3, PLD5, ZSCAN29, PTHLH, DBP, NRG4, MBD3L1, DNM1L, EIF4A3, CASQ1, OR51S1, ARID1A, SLC22A12, EFR3B, NEK4, PI15, HELB, ADGRE5,
PPM1G, SEMA7A, SLC29A4, DTX3, C1orf174, PLSCR5, SEMA4G, UFSP2, SMIM3, UPF1, CCM2, TMEM168, TCEAL7, IGFBP7, KRT27, MXRA8, SLC6A13, KYAT1, MTSS1, DOCK8, DKK1, RAB22A, LIAT1, GBP2, RNASET2,
XKR6, CD200, ALDH1L2, RAD51, APPL2, MKNK1, MPZL3, TULP3, GLRA4, CHAF1A, DTNA, CALB2, FITM1, EZH1, VIL1, MASP2, TNFSF14, VPREB3, LPAR6, GPR45, SLC25A12, REEP4, BTBD16, CAPN13, SLAIN1,
HEMGN, ISL1, SPMAP1, TRAP1, KIF12, CST11, TIMP1, NOTCH3, ZDHHC22, ANKRD13D, RAD51D, SEPTIN10, UPK3B, DYNLT2B, PAH, TIMM22, NUP98, ISG20, CHD6, PNP, TST, MTOR, DPY19L4, COPG2, TMEM176A,
SLC35A3, ZSWIM9, PRCC, USB1, NHERF1, CLDN5, AMIGO2, MAPKBP1, HES2, COL1A1, NUTF2, PHB2, ELMOD2, ATP2C1, KIAA2013, FLYWCH2, TMEM145, DSP, HEATR6, DRAXIN, KCNA10, SMG9, TMBIM1, CLEC14A, ZNF503,
RRH, SHKBP1, PELO, ADD1, SDC4, SLC22A4, FHIT, SPTSSB, USP50, MAOA, CD177, STX16, ZNRF4, CFAP263, LRRC14B, BANF1, IDH2, MAP3K20, MDGA1, MARCHF8, POLR3G, ABCG2, KDM4B, GOLGB1, TEX47,
P2RX6, MED8, MAGED2, PABPC4L, ZNF358, NEDD9, PALM2AKAP2, ZNF658, WNT7B, CFAP206, MTIF3, THG1L, AMER1, GPR37L1, HACL1, LRRC1, STON1, LGALS3BP, OTOP2, CHST7, EVL, DOCK7, PIAS2, MMEL1, CCDC185,
CPSF3, PIP4P2, PRDM6, UBE3D, FAM221B, PDE1C, MTNAP1, WASF1, TRPM7, MYL9, CHRNA3, P4HB, ALDH16A1, CTRL, INVS, FBXL2, SMAD6, MED4, RIC8B, SPAG7, MED28, PSENEN, RASA1, HCN4, ELOVL4,
RIPK2, BTG1, SLC28A2, UBXN10, AK1, GJA3, COLEC12, FARS2, DGAT1, KRTCAP3, LRRC71, STEAP3, GNGT1, TMEM181, TINAG, PSPC1, FKBP11, MAP3K6, BEND3, SLC5A2, GTSF1L, ERLIN1, TSPAN8, SFPQ, CYP2J2,
SMARCD3, TIGD4, PCOLCE2, PIGS, METRN, TMEM273, CDK1, SBNO2, DNA2, TMPRSS6, HAL, CLU, MRPS7, PANX3, PLEKHA8, COL11A2, CBLIF, CDR2, ZBTB7B, CACNA2D2, GJA8, SRXN1, PPP1R27, VWCE, SMIM23,
DOCK5, SMPD2
